# transcription initiation-coupled chromatin remodeling

Organism: Xenopus laevis
Source: Gene Ontology annotations
Aspect: biological process
Evidence codes: IEA electronic annotation; ISS sequence or structural similarity

An epigenetic mechanism of regulation of gene expression that involves chromatin remodeling to capacitate gene expression by either modifying the chromatin fiber, the nucleosomal histones, or the DNA.

Genes annotated directly (2):
- kat7.L (lysine acetyltransferase 7 L homeolog): acts upstream of or within, IEA
- vps72.L (vacuolar protein sorting 72 homolog L homeolog): acts upstream of or within, ISS

Further genes annotated to more specific terms (2):
tet3.L tet3.S

Identifier: GO:0045815
Synonyms: chromatin-mediated maintenance of transcription; epigenetic maintenance of chromatin in transcription-competent conformation; maintenance of chromatin in transcription-competent conformation; transciptional initiation-coupled chromatin remodeling; transcription initiation coupled chromatin remodeling; transcription initiation coupled chromatin remodelling
Parent terms: is a positive regulation of gene expression, epigenetic; part of transcription initiation at RNA polymerase II promoter
Child terms with annotated genes: positive regulation of gene expression via chromosomal CpG island demethylation (2)
